Curated Gene Ontology annotations of one organism
Evidence codes: ISS sequence or structural similarity

glutamine synthetase activity (molecular function, GO:0004356)
- P20479 (Glutamine synthetase): enables, ISS

cytoplasm (cellular component, GO:0005737)
- P20479: located in, ISS

Organism: Phormidium lapideum
